Phenotype: thin epidermis stratum spinosum
Species: Mus musculus
Database: Mouse Genome Informatics, Mammalian Phenotype annotations of single-gene genotypes
Description: reduced thickness of the stratum spinosum; the polyhedral cell layer
Identifier: MP:0001238
Synonyms: thin prickle cell layer; thin spinous layer; thin stratum spinosum
Parent terms: is a abnormal epidermis stratum spinosum morphology

Genes whose perturbation gives this phenotype (4):
- Abca12 (ATP-binding cassette, sub-family A member 12): Abca12<el12>/Abca12<el12> PMID:18802465; Abca12<smsk>/Abca12<smsk> PMID:27551807
- Cyp7a1 (cytochrome P450, family 7, subfamily a, polypeptide 1): Cyp7a1<tm1Rus>/Cyp7a1<tm1Rus> PMID:8663429
- Igf1r (insulin-like growth factor I receptor): Igf1r<tm1Arge>/Igf1r<tm1Arge> PMID:8402901
- Nin (ninein): Nin<tm1d(EUCOMM)Hmgu>/Nin<tm1d(EUCOMM)Hmgu> PMID:30923192
